Organism: Homo sapiens
Source: ChEA3 tissue library, osteoblast
Content: genes co-expressed with the factor in samples of this tissue

Co-expressed genes (300):
IST1, ABCD1, ANGEL1, SLC25A12, VNN1, FLI1, LPCAT3, DHX35, STRIP1, POLH, KIAA0319L, TMEM217, TBC1D22B, USP20, CAMK2G, TMEM138, FBXO9, FBXL5, ADD1, SLFN12, PRUNE1, SLC46A1, ATP2C1, TANC1, LMAN2L,
ZNF671, TRIM68, TMEM229B, GBP1, DDR1, NEU3, GPRASP2, MTMR1, ATG16L1, RNF121, NCKAP5, PTPRJ, CASTOR3P, TMEM86A, TNFAIP1, VPS45, SLC25A20, CDH6, CNNM2, ADGRB2, USP30, SLC25A44, RP5-1042K10.12, DAGLB, NFRKB,
G3BP2, WDCP, RPL13AP7, SEC24C, BTN2A2, STX17, ACO1, ZFYVE27, BTRC, FAM43A, ABHD16A, TMEM245, CCDC50, PEX19, GMIP, MTMR3, PI4KB, BTN3A3, SYNRG, MINK1, KCTD20, LRRC41, NBEA, DDB1, DELE1,
CCDC190, BTN2A3P, PHF8, ZNF174, WDR48, TSC2, MINDY1, CYB561A3, LMBR1L, PPT2, EPGN, ZNF852, OSBPL7, SSH3, MOV10, PON2, RP5-1187M17.10, KRABD3, FBXO33, SLC35D1, CCDC136, ARNT2, WDR20, NBR1, TM9SF4,
ZSCAN32, AREL1, WDR59, CMTR1, DCAF8, PRRT3, CELSR2, MFSD11, ACP2, PLPP6, NOMO3, UBA7, COG2, LONP2, RP11-490G8.1, EDN1, EXT2, SPG7, ZNF211, DUSP8P5, SLC16A14, GALT, COLEC10, SETDB1, NFKB1,
FTLP14, RWDD2A, FBXO34, TRAPPC9, TRIM37, MIGA2, MBTPS1, ZBTB40, AC011330.5, ABCG2, RPL12P14, TIPARP, CDS2, RPL23AP2, EVI5, SLC44A3, LRSAM1, ANK3, TMEM165, DDX24, NPEPPS, SGSM2, GABRE, RP11-45M22.4, PTPRB,
ZNFX1, ZNF630, MYOM1, PLEKHA3P1, TRIM3, PTGFRN, NXF3, FBXW11, P2RX5, CTC1, ATG2A, ZNF687, CD46, TWSG1, EIF4ENIF1, IZUMO4, IRAG1, TM9SF1, LSG1, AL358852.1, GBA2, AF011889.5, ALDH9A1, WWP2, CNOT11,
CBX3P9, ZC3H12A, COX7A1, EXOC6B, RP11-100G15.7, MAP4K3, SF3B1, CPD, DIPK1A, PLD2, COG1, ACOX3, MED23, BAZ2A, TRIM22, RETSAT, ASXL1, ALDH4A1, PHETA1, CDKN1B, INHA, GTF3C1, PARP4, VSIR, TRIM32,
TMSB4XP4, EXOC7, RP11-411B6.6, MTFR1L, DHX8, FBXO38, GBF1, AL034550.1, SLC12A4, IPPK, BBX, PML, PPOX, SKIC2, ZNF304, SERINC3, ARHGEF4, PKD2, ABTB2, NEURL4, ABCB7, ZNF229, ZMYM3, DCBLD1, ADORA2A,
EXD2, STAT4, CDAN1, DENND11, PSEN1, ACER2, RAB9B, GALNT5, RP11-115L11.1, CTC-512J14.5, DCTN5, CASP3, RP11-312J18.5, ADAR, ZNF346, MOSMO, ASB16, BST1, C1orf198, GTF2IP1, VPS39, ARHGAP29, VWA8, RP11-676M6.1, RXRB,
NDRG3, TMEM171, MAP3K1, RP11-686D22.7, POLG, MED12, INTS9, LTF, ZBTB5, TRIM62, ZBTB48, DEPTOR, APMAP, PRKCZ, FRMD4A, HIF1AN, URGCP, RP11-848P1.9, TMEM135, FARP2, CASTOR2, CH17-258A22.4, PPP1R12B, ADCY6, CNNM3,
RP1-95L4.4, EAF1, OXTR, POMT1, AASDH, WBP1L, TMEM123, ZDHHC17, GPRASP1, DDX47, ZKSCAN4, RNF207, TSPYL1, ETFDH, PBXIP1, MMP25, HECTD4, NXPH3, MMS19, ZER1, TMBIM6, ZNF79, SLC49A4, ANO9, RP5-1022E24.6

Transcription factor: TRAFD1 (TRAF-type zinc finger domain containing 1)
